Gene list: TEF
Species: Homo sapiens
Database: Harmonizome dataset MotifMap Predicted Transcription Factor Targets
Description: thyrotrophic embryonic factor. This gene encodes a member of the PAR (proline and acidic amino acid-rich) subfamily of basic region/leucine zipper (bZIP) transcription factors. It is expressed in a broad range of cells and tissues in adult animals, however, during embryonic development, TEF expression appears to be restricted to the developing anterior pituitary gland, coincident with the appearance of thyroid-stimulating hormone, beta (TSHB). Indeed, TEF can bind to, and transactivate the TSHB promoter. It shows homology (in the functional domains) with other members of the PAR-bZIP subfamily of transcription factors, which include albumin D box-binding protein (DBP), human hepatic leukemia factor (HLF) and chicken vitellogenin gene-binding protein (VBP); VBP is considered the chicken homologue of TEF. Different members of the subfamily can readily form heterodimers, and share DNA-binding, and transcriptional regulatory properties. Alternatively spliced transcript variants encoding different isoforms have been found for this gene. [provided by RefSeq, Jan 2012] (NCBI Entrez Gene Database, 7008)
Set type: transcription factor
Association: target gene-transcription factor associations predicted using known transcription factor binding site motifs
Measurement: association by computational motif search

Genes (50):
NBPF10, TGM1, TP63, WFIKKN2, NHERF1, TRIP6, KIF1C, SFTA2, HIC2, CCDC77, GNL2, SLC5A2, MTOR-AS1, CDH3, JUP, LOC100507156, GHR, CACNA1G, SNORD112, GDNF-AS1, DDX3X, KRT75, GNAQ, PTPRJ, ELF3,
MYL12A, MYL11, NOTCH2NLA, CA14, THBS1, EXD3, NECTIN2, LMBR1L, HOXC13, SCARF2, EDC4, AGAP3, BLOC1S1, DNMT3A, SLC6A12, VIT, PLEKHN1, ATF6B, SH3BGRL2, FOXS1, GRM1, LOC645434, KRT19, ITPR3, TRAF4
